chlorpromazine
Rattus norvegicus, DrugCentral

Targets (35):
- Adcy1 (adenylate cyclase 1): pKi 6.93; enzyme
- Adcy2 (adenylate cyclase 2): pKi 6.93; enzyme
- Adcy3 (adenylate cyclase 3): pKi 6.93; enzyme
- Adcy4 (adenylate cyclase 4): pKi 6.93; enzyme
- Adcy5 (adenylate cyclase 5): pKi 6.93; enzyme
- Adcy6 (adenylate cyclase 6): pKi 6.93; enzyme
- Adcy8 (adenylate cyclase 8): pKi 6.93; enzyme
- Adra1a (adrenoceptor alpha 1A): pIC50 8.07; gpcr
- Adra1b (adrenoceptor alpha 1B): pKi 8.305; gpcr
- Chrm1 (cholinergic receptor, muscarinic 1): pKi 7.22; gpcr
- Chrm2 (cholinergic receptor, muscarinic 2): pKi 7.22; gpcr
- Chrm3 (cholinergic receptor, muscarinic 3): pKi 7.22; gpcr
- Chrm4 (cholinergic receptor, muscarinic 4): pKi 7.22; gpcr
- Chrm5 (cholinergic receptor, muscarinic 5): pKi 7.22; gpcr
- Drd1 (dopamine receptor D1): pKi 7.46; gpcr
- Drd2 (dopamine receptor D2): pKi 8.92; gpcr
- Drd3 (dopamine receptor D3): pKi 7.85; gpcr
- Drd4 (dopamine receptor D4): pKi 7.85; gpcr
- Drd5 (dopamine receptor D5): pKi 7.85; gpcr
- Grin1 (glutamate ionotropic receptor NMDA type subunit 1): pIC50 5.89; ion channel
- Grin2a (glutamate ionotropic receptor NMDA type subunit 2A): pIC50 5.89; ion channel
- Grin2b (glutamate ionotropic receptor NMDA type subunit 2B): pIC50 5.89; ion channel
- Grin2c (glutamate ionotropic receptor NMDA type subunit 2C): pIC50 5.89; ion channel
- Grin2d (glutamate ionotropic receptor NMDA type subunit 2D): pIC50 5.89; ion channel
- Grin3a (glutamate ionotropic receptor NMDA type subunit 3A): pIC50 5.89; ion channel
- Grin3b (glutamate ionotropic receptor NMDA type subunit 3B): pIC50 5.89; ion channel
- Htr1a (5-hydroxytryptamine receptor 1A): pKi 6.75; gpcr
- Htr1b (5-hydroxytryptamine receptor 1B): pKi 5.736; gpcr
- Htr2a (5-hydroxytryptamine receptor 2A): pKi 9.15; gpcr
- Htr2b (5-hydroxytryptamine receptor 2B): pKi 9.15; gpcr
- Htr2c (5-hydroxytryptamine receptor 2C): pKi 9.15; gpcr
- Htr6 (5-hydroxytryptamine receptor 6): antagonist; pKi 8.4; gpcr
- Htr7 (5-hydroxytryptamine receptor 7): pKi 7.68; gpcr
- Pgrmc1 (progesterone receptor membrane component 1): pKi 5.777; membrane receptor
- Trpv1 (transient receptor potential cation channel, subfamily V, member 1): pKi 5.89; ion channel
